Gene set: PMC6242972-41467 2018 6699 MOESM8 ESM.xlsx-Sheet1-Supplementary Data 5 Significantly Up- And Down-Regulated Genes Adj P Val 0 05 Upon TBX2 Knockdown In The CLB-GA Cell Line
Species: Homo sapiens
Database: Enrichr library Rummagene signatures
Study: PMC6242972
Set type: gene sets mined from supplementary tables of open-access papers
Resource: https://rummagene.com/

Labelled up (225):
ECEL1, NRSN1, JAG1, SPOCK1, BAG1, ITPKB, SLC24A2, EIF4E2, RPL26, CDCA3, SH3KBP1, ELN, ABTB3, INHBA, RRM2, DPYD, TAGLN2, TNFRSF10A, ZNF687, PPP1R16B, MAP2, MGAT4B, COLQ, RMI2, DUSP4,
PSRC1, CMKLR1, FBXO5, CDC6, UBE3C, VEGFA, STX6, LPCAT1, FBXL7, ODC1, FOXM1, PHF19, LRRN2, CRABP1, MXD3, RXRG, SP6, NFIA, NASP, AEN, NFATC4, PKN3, MYBL2, CDKN1A, PLAUR,
TNFRSF10D, FOXN4, CARTPT, NFIB, CDK6, PDE7B, UBE2C, ZGRF1, CKS1B, HMGB1, TFPI2, SPATS2, SLC38A11, HACD1, DIAPH3, SDC2, MAP1A, CHTF18, NEDD9, ASTN2, IQGAP3, ANP32E, GFRA2, KRT80, CDH13,
RGMA, CNOT12, GPR50, HMGB2, SST, UHRF1, WDR1, FANCG, RRM2B, RAP1GAP2, FAT1, BDKRB2, SNRPD2, KIF15, FOLR1, TMEM109, COX7C, SERPING1, RHOC, SPAG5, DBH, ACVRL1, ADAMTS4, STUM, TNNT1,
TMEM119, GFRA3, TPX2, VAV2, NTRK1, NUSAP1, PAM, LIX1L, SKA3, CCDC3, PDLIM5, H2AC20, PRR11, PPCS, BRIP1, KIF4B, GDNF, RBPJ, RABL6, PPP1R3B, FAIM2, BIRC5, SESN1, RARRES2, CCDC150,
KLF10, H2AZ1, CHRM2, RAD51, SLC7A5, SLC41A3, SLC44A5, GNAS, PEG10, TSHZ2, KIFC1, HELLS, OSTC, CLSTN2, FOXC1, ZMAT3, KDM3A, SLC6A17, LONRF2, NUAK1, NSG2, RPS6, NRXN3, MAOA, DDAH1,
TBX2, FAM234B, RAB3C, RACGAP1, MYO1C, DLK1, FRZB, DDAH2, GRIP1, TNFRSF10B, RPIA, SPC24, TACC3, CDC25C, CDK2, KIF4A, ANGPTL2, EDA2R, RPL26L1, LRRC8C, DUT, SYNJ2BP, PRKN, FANCD2, GSTP1,
KIF20A, ARPC3, KIF11, PBX3, PRKAR1B, PMEL, CDK1, GPC3, LRIF1, ARRDC4, AKAP6, NUF2, SOX11, SESN2, TALDO1, MCM3, TGIF2, CRYGC, IGF2, TH, AURKB, ITGB1BP2, TK1, COX17, ARPP19,
TNFRSF10C, CDCA5, SPC25, MELK, ESPL1, BUB1B, CCNB2, SLC35D2, GATA2, KIF2C, CCDC90B, PHLDA3, TIMP3, STMN2, NRM, HJURP, PACSIN3, LGALS1, ARHGEF28, ASPM, ELL2, NTRK2, H2BC5, CBLN2, RTKN2
